RESVERATROL
Homo sapiens, Probes & Drugs

Targets (89):
- ABCB1 (ATP binding cassette subfamily B member 1): cellular pActivity 4.22
- ABL1 (ABL proto-oncogene 1, non-receptor tyrosine kinase): cellular pActivity 4.55
- ADRA1D (adrenoceptor alpha 1D): biochemical pActivity 4.7
- AHR (aryl hydrocarbon receptor): biochemical pActivity 6.77
- AKR1B1 (aldo-keto reductase family 1 member B): biochemical pActivity 4.14
- AKT1 (AKT serine/threonine kinase 1): inhibitor
- ALDH1A1 (aldehyde dehydrogenase 1 family member A1): biochemical pActivity 4.47
- ALOX5 (arachidonate 5-lipoxygenase): cellular pActivity 5.31
- AMPC: biochemical pActivity 4.35
- APP (amyloid beta precursor protein): biochemical pActivity 4.88
- BCR (BCR activator of RhoGEF and GTPase): cellular pActivity 4.55
- BLM (BLM RecQ like helicase): biochemical pActivity 4.3
- CA1 (carbonic anhydrase 1): biochemical pActivity 5.66
- CA12 (carbonic anhydrase 12): biochemical pActivity 6.02
- CA13 (carbonic anhydrase 13): biochemical pActivity 5.39
- CA14 (carbonic anhydrase 14): biochemical pActivity 6.08
- CA15: biochemical pActivity 5.03
- CA2 (carbonic anhydrase 2): biochemical pActivity 5.56
- CA3 (carbonic anhydrase 3): biochemical pActivity 5.04
- CA4 (carbonic anhydrase 4): biochemical pActivity 5.35
- CA5A (carbonic anhydrase 5A): biochemical pActivity 5.32
- CA5B (carbonic anhydrase 5B): biochemical pActivity 5.33
- CA6 (carbonic anhydrase 6): biochemical pActivity 5.09
- CA7 (carbonic anhydrase 7): biochemical pActivity 5.36
- CA9 (carbonic anhydrase 9): biochemical pActivity 6.09
- CBR1 (carbonyl reductase 1): inhibitor
- CYP19A1 (cytochrome P450 family 19 subfamily A member 1): biochemical pActivity 4.6
- CYP1A1 (cytochrome P450 family 1 subfamily A member 1): biochemical pActivity 4.8; cellular pActivity 4.47
- CYP1A2 (cytochrome P450 family 1 subfamily A member 2): biochemical pActivity 6.64
- CYP1B1 (cytochrome P450 family 1 subfamily B member 1): biochemical pActivity 5.98; cellular pActivity 4.26
- CYP2C19 (cytochrome P450 family 2 subfamily C member 19): cellular pActivity 5.52
- CYP2C9 (cytochrome P450 family 2 subfamily C member 9): cellular pActivity 5.16
- CYP3A4 (cytochrome P450 family 3 subfamily A member 4): biochemical pActivity 5.05; cellular pActivity 6.22
- DPP4 (dipeptidyl peptidase 4): biochemical pActivity 9.22
- ESR1 (estrogen receptor 1): cellular pActivity 6.11
- FLT3 (fms related receptor tyrosine kinase 3): biochemical pActivity 5.85
- GAA (alpha glucosidase): biochemical pActivity 4.4
- GFER (growth factor, augmenter of liver regeneration): biochemical pActivity 5.4
- HDAC6 (histone deacetylase 6): biochemical pActivity 5.88
- HIF1A (hypoxia inducible factor 1 subunit alpha): biochemical pActivity 5.0
- HPGD (15-hydroxyprostaglandin dehydrogenase): biochemical pActivity 4.72
- HSD11B1 (hydroxysteroid 11-beta dehydrogenase 1): biochemical pActivity 4.45
- HSD17B10 (hydroxysteroid 17-beta dehydrogenase 10): biochemical pActivity 4.45
- HTT (huntingtin): biochemical pActivity 5.65
- KDM1A (lysine demethylase 1A): biochemical pActivity 4.99
- KDM4E (lysine demethylase 4E): biochemical pActivity 4.55
- KMT2A (lysine methyltransferase 2A): biochemical pActivity 4.78
- LMNA (lamin A/C): biochemical pActivity 4.9
- M18AAP: biochemical pActivity 5.65
- MAOA (monoamine oxidase A): biochemical pActivity 4.78; cellular pActivity 6.35
- MAOB (monoamine oxidase B): biochemical pActivity 4.53
- MAPT (microtubule associated protein tau): biochemical pActivity 4.95
- MEN1 (menin 1): biochemical pActivity 4.78
- MTOR (mechanistic target of rapamycin kinase): cellular pActivity 5.08
- MYC (MYC proto-oncogene, bHLH transcription factor): cellular pActivity 4.22
- NFE2L2 (NFE2 like bZIP transcription factor 2): cellular pActivity 5.27
- NFKB1 (nuclear factor kappa B subunit 1): biochemical pActivity 5.28; cellular pActivity 5.6
- NFKB2 (nuclear factor kappa B subunit 2): biochemical pActivity 5.28; cellular pActivity 5.6
- NOS2 (nitric oxide synthase 2): cellular pActivity 4.72
- NPC1 (NPC intracellular cholesterol transporter 1): biochemical pActivity 5.0
- NQO2 (N-ribosyldihydronicotinamide:quinone dehydrogenase 2): biochemical pActivity 6.04
- ODC1 (ornithine decarboxylase 1): cellular pActivity 4.72
- PAK1 (p21 (RAC1) activated kinase 1): biochemical pActivity 4.82
- PHKA2 (phosphorylase kinase regulatory subunit alpha 2): biochemical pActivity 4.75
- PIK3CA (phosphatidylinositol-4,5-bisphosphate 3-kinase catalytic subunit alpha): cellular pActivity 6.6
- PIK3CB (phosphatidylinositol-4,5-bisphosphate 3-kinase catalytic subunit beta): cellular pActivity 6.3
- PIM1 (Pim-1 proto-oncogene, serine/threonine kinase): biochemical pActivity 5.85
- PMP22 (peripheral myelin protein 22): biochemical pActivity 4.37
- POLA1 (DNA polymerase alpha 1, catalytic subunit): biochemical pActivity 5.48
- POLB (DNA polymerase beta): biochemical pActivity 4.35
- PPARG (peroxisome proliferator activated receptor gamma): antagonist; biochemical pActivity 5.85; cellular pActivity 4.11
- PPO2: biochemical pActivity 4.25
- PRKAA2 (protein kinase AMP-activated catalytic subunit alpha 2): biochemical pActivity 4.3
- PTGS1 (prostaglandin-endoperoxide synthase 1): inhibitor; biochemical pActivity 5.55; cellular pActivity 6.2
- PTGS2 (prostaglandin-endoperoxide synthase 2): inhibitor; biochemical pActivity 6.12
- RAB9A (RAB9A, member RAS oncogene family): biochemical pActivity 4.97
- RELA (RELA proto-oncogene, NF-kB subunit): biochemical pActivity 4.7
- RORC (RAR related orphan receptor C): biochemical pActivity 5.2
- SIRT1 (sirtuin 1): inhibitor; biochemical pActivity 4.33
- SIRT3 (sirtuin 3): biochemical pActivity 4.26
- SLC6A2 (solute carrier family 6 member 2): cellular pActivity 5.64
- SMN1 (survival of motor neuron 1, telomeric): biochemical pActivity 4.88
- TAS2R14 (taste 2 receptor member 14): agonist; biochemical pActivity 4.52
- TERT (telomerase reverse transcriptase): cellular pActivity 4.07
- TP53 (tumor protein p53): biochemical pActivity 5.1
- TRPA1 (transient receptor potential cation channel subfamily A member 1): cellular pActivity 6.12
- TTR (transthyretin): biochemical pActivity 5.84
- TYR (tyrosinase): cellular pActivity 5.41
- YARS1 (tyrosyl-tRNA synthetase 1): inhibitor
